CellMarker Gene-Cell Type Associations
Organism: Homo sapiens
Source: Harmonizome
Cell type markers across various tissues from human and mouse scRNA-seq

## Regulatory T (Treg) cell_Liver_Mouse
Regulatory T (Treg) cell cell from Liver tissue from Mouse (CL_0000815) (CellMarker)
Genes: FOXP3, IL2RA

## B10 Regulatory B cell_Stomach_Human
B10 Regulatory B cell cell from Stomach tissue from Human (CellMarker)
Genes: CD19, CD24, CD27, CD38

## Regulatory B(Breg) cell_Malignant pleural effusion_Human
Regulatory B(Breg) cell cell from Malignant pleural effusion tissue from Human (CL_0000969) (CellMarker)
Genes: CD24, CD27

## Regulatory T(Treg) cell_Airway_Human
Regulatory T(Treg) cell cell from Airway tissue from Human (CL_0000815) (CellMarker)
Genes: FAS, FOXP3, IL2RA

## Regulatory T(Treg) cell_Large Intestine_Mouse
Regulatory T(Treg) cell cell from Large Intestine tissue from Mouse (CL_0000815) (CellMarker)
Genes: IL2RA, LAG3, NELL1, NT5E

## Regulatory chondrocyte_Meniscus_Human
Regulatory chondrocyte cell from Meniscus tissue from Human (CellMarker)
Genes: BMP2, FOSL1

## Regulatory B cell_Undefined_Human
Regulatory B cell cell from Undefined tissue from Human (CL_0000969) (CellMarker)
Genes: CD19, CD24, CD27, CD38

## GrB+ Regulatory B cell_Prostate_Human
GrB+ Regulatory B cell cell from Prostate tissue from Human (CellMarker)
Genes: BSG, CD19, CD38

## Regulatory CD8+ T cell_Small intestine_Mouse
Regulatory CD8+ T cell cell from Small intestine tissue from Mouse (CellMarker)
Genes: CD160, CD7

## Follicular regulatory T(Tfr) cell_Blood_Human
Follicular regulatory T(Tfr) cell cell from Blood tissue from Human (CellMarker)
Genes: CTLA4, IL1R2

## Regulatory T(Treg) cell_Stomach_Human
Regulatory T(Treg) cell cell from Stomach tissue from Human (CL_0000815) (CellMarker)
Genes: CCR6, FOXP3, IL2RA

## Regulatory T(Treg) cell_Blood vessel_Human
Regulatory T(Treg) cell cell from Blood vessel tissue from Human (CL_0000815) (CellMarker)
Genes: FOXP3

## Regulatory T (Treg) cell_Brain_Human
Regulatory T (Treg) cell cell from Brain tissue from Human (CL_0000815) (CellMarker)
Genes: CD4, IL2RA

## Regulatory T(Treg) cell_Colon_Human
Regulatory T(Treg) cell cell from Colon tissue from Human (CL_0000815) (CellMarker)
Genes: ENTPD1, FOXP3, IL2RA, NT5E

## Regulatory T(Treg) cell_Rectum_Human
Regulatory T(Treg) cell cell from Rectum tissue from Human (CL_0000815) (CellMarker)
Genes: IL2RA, IL32

## Regulatory T(Treg) cell_Duodenum_Human
Regulatory T(Treg) cell cell from Duodenum tissue from Human (CL_0000815) (CellMarker)
Genes: CNGB1

## Regulatory B cell_Peripheral blood_Human
Regulatory B cell cell from Peripheral blood tissue from Human (CL_0000969) (CellMarker)
Genes: CD19

## Regulatory chondrocyte_Cartilage_Human
Regulatory chondrocyte cell from Cartilage tissue from Human (CellMarker)
Genes: ANXA1, EIF5A, PGK1, TUBA1A

## Regulatory T(Treg) cell_Eye_Human
Regulatory T(Treg) cell cell from Eye tissue from Human (CL_0000815) (CellMarker)
Genes: FOXP3, IL2RA

## Regulatory T(Treg) cell_Kidney_Human
Regulatory T(Treg) cell cell from Kidney tissue from Human (CL_0000815) (CellMarker)
Genes: CD4, CD8B, FOXP3, IL7R, KLRD1

## Regulatory CD4 T cell_Peripheral blood_Human
Regulatory CD4 T cell cell from Peripheral blood tissue from Human (CellMarker)
Genes: FOXP3

## Regulatory T(Treg) cell_Nasal polyp_Human
Regulatory T(Treg) cell cell from Nasal polyp tissue from Human (CL_0000815) (CellMarker)
Genes: CTLA4, FOXP3, IL10, IL2RA

## Regulatory T cell 1_Skin_Human
Regulatory T cell 1 cell from Skin tissue from Human (CellMarker)
Genes: LAG3

## PD-1hi Regulatory B cell_Liver_Human
PD-1hi Regulatory B cell cell from Liver tissue from Human (CellMarker)
Genes: CD27, CD5

## Regulatory T(Treg) cell_Brain_Mouse
Regulatory T(Treg) cell cell from Brain tissue from Mouse (CL_0000815) (CellMarker)
Genes: IL2RA, ITGAE

## Regulatory T(Treg) cell_Bronchus_Human
Regulatory T(Treg) cell cell from Bronchus tissue from Human (CL_0000815) (CellMarker)
Genes: FOXP3, IL2RA

## Natural regulatory T (Treg) cell_Peripheral blood_Human
Natural regulatory T (Treg) cell cell from Peripheral blood tissue from Human (CL_0000903) (CellMarker)
Genes: CD4, IKZF2, IL2RA, IL7R

## Regulatory T(Treg) cell_Colon_Mouse
Regulatory T(Treg) cell cell from Colon tissue from Mouse (CL_0000100) (CellMarker)
Genes: CD4, FOXP3, NELL1, PENK

## Regulatory T (Treg) cell_Intestine_Mouse
Regulatory T (Treg) cell cell from Intestine tissue from Mouse (CL_0000815) (CellMarker)
Genes: FOXP3, IL2RA

## Regulatory endothelial cell_Lung_Mouse
Regulatory endothelial cell cell from Lung tissue from Mouse (CellMarker)
Genes: CA4

